Organism: Schizosaccharomyces pombe
Source: Gene Ontology annotations
Aspect: molecular function
Evidence codes: IDA direct assay

Genes annotated directly (1):
- fep1 (Fe-sensing transcription factor Fep1): enables, IDA PMID:25806539

GO term: iron sensor activity
Binding to and responding, e.g. by conformational change, to changes in the cellular level of iron.
Identifier: GO:0140482
Parent terms: is a metal ion sensor activity
